# regulation of protein autophosphorylation (GO:0031952)

Organism: Drosophila melanogaster
Source: FlyEnrichr library GO Biological Process GeneRIF Predicted zscore
Set type: genes predicted for the term from their co-expression with genes already linked to it

Genes (15):
- Nup214 (Nucleoporin 214kD)
- hyx (hyrax)
- cos (costa)
- trr (trithorax-related)
- emb (embargoed)
- Klp61F (Kinesin-like protein at 61F)
- BubR1 (Bub1-related kinase)
- Ge-1 (Ge-1)
- koi (klaroid)
- CycY (Cyclin Y)
- Vang (Van Gogh)
- pins (partner of inscuteable)
- Iswi (Imitation SWI)
- cnk (connector enhancer of ksr)
- Sec6 (Secretory 6)
